Compound: budesonide
Species: Homo sapiens
Database: DrugCentral

Targets (7):
- MMP9 (matrix metallopeptidase 9): pIC50 5.701; enzyme
- ABCB1 (ATP binding cassette subfamily B member 1): transporter
- NR3C1 (nuclear receptor subfamily 3 group C member 1): agonist; mechanism of action; pEC50 10.3; nuclear hormone receptor
- IFNG (interferon gamma): pIC50 9.5; cytokine
- PGR (progesterone receptor): agonist; pEC50 7.55; nuclear hormone receptor
- NR3C2 (nuclear receptor subfamily 3 group C member 2): agonist; pEC50 7.85; nuclear hormone receptor
- IL5 (interleukin 5): pIC50 9.92; cytokine
